Organism: Homo sapiens
Source: Enrichr library Jensen COMPARTMENTS
Set type: proteins located in a subcellular compartment
Resource: http://compartments.jensenlab.org/

Genes (92):
SRSF6, R3HCC1L, SLC17A7, TRN-GTT2, GGH, HAPLN1, GPHN, CRYGD, SMAD9, MUTYH, PERP, F2, TBCE, SRRM2, SLC37A2, SRSF2, PLXNA1, SRSF4, SPAG17, JUP, CCNE1, FOXJ3, RELN, HAS2-AS1, DUSP3,
TNR, ADAMTS8, SMU1, CHD7, MTA1, PVALB, VCAN, NME4, RNH1, UBE3B, LGALS3BP, ESRP1, FGD3, RNPS1, BNIP3L, PDCL2, PNN, PTPRZ1, PKP2, ADAMTS15, HAPLN4, ESRRA, PRPF31, SHANK2, ITGA2,
EPDR1, NOC2L, OTX2, PKP4, STAB2, EVC, ACAN, VNN2, ASCL1, CTNNA3, DNPH1, CHST3, DSG2, PNISR, UNC5C, BCAN, FASTKD4, SOX10, HAS2, DSC2, FOXN3, MDFI, PTH1R, PAX6, RNGTT,
RP11-295G20, SRSF5, ZCCHC17, NCAN, SEMA3A, PDCL, HAPLN2, MTF2, CLK1, TSHB, CTBP1, ARHGEF11, RTN4R, RARG, PAICS, PTPRF, HAGH

Set: Perineuronal net
